presumptive retinal pigmented epithelium
Danio rerio, ZFIN single-gene phenotypes, by affected structure or process

Portion of tissue that is the outer layer of the optic cup and will become the retinal pigmented epithelium.

Identifier: ZFA:0000064
Synonyms: outer layer optic cup; presumptive pigmented epithelia
Parent terms: is a anatomical entity; is a portion of tissue; part of optic cup
Aspect: zebrafish anatomy

Genes whose perturbation gives this phenotype (3):
- lama1 (laminin subunit alpha 1): (flattened) lama1<uw1/uw1> ZDB-PUB-160625-6
- plxna1a (plexin A1a): (mislocalised) TL + MO1-plxna1a ZDB-PUB-210407-56
- sema6ca (sema domain, transmembrane domain (TM), and cytoplasmic domain, (semaphorin) 6Ca): (mislocalised) sema6ca<ca302/ca302>; mw68Tg ZDB-PUB-210407-56; (cell cuboid) sema6ca<ca303/ca303> (TL) ZDB-PUB-210407-56; (mislocalised) sema6ca<ca302/ca302> (TL) ZDB-PUB-210407-56; 1 more
